negative regulation of cell-matrix adhesion
Xenopus tropicalis, Gene Ontology annotations

Any process that stops, prevents, or reduces the rate or extent of cell adhesion to the extracellular matrix.

Identifier: GO:0001953
Synonyms: down regulation of cell-matrix adhesion; down-regulation of cell-matrix adhesion; downregulation of cell-matrix adhesion
Parent terms: is a regulation of cell-matrix adhesion; is a negative regulation of cell-substrate adhesion
Regulates: negatively regulates cell-matrix adhesion
Child terms with annotated genes: negative regulation of focal adhesion assembly (1)
Aspect: biological process
Evidence codes: IBA biological aspect of ancestor

Genes annotated directly (1):
- nexmif (neurite extension and migration facto): involved in, IBA

Further genes annotated to more specific terms (1):
- itgb1bp1 (integrin subunit beta 1 binding protein 1)
